microRNA set: tRNA-uridine aminocarboxypropyltransferase activity (GO:0016432)
Species: Homo sapiens
Database: miEAA, GO Annotations indirect mature

microRNAs (56):
- hsa-miR-498-5p
- hsa-miR-6082
- hsa-miR-7160-5p
- hsa-miR-4768-3p
- hsa-miR-6888-5p
- hsa-miR-6884-5p
- hsa-miR-221-5p
- hsa-miR-4795-3p
- hsa-miR-3929
- hsa-miR-5187-3p
- hsa-miR-4794
- hsa-miR-6728-3p
- hsa-miR-5583-5p
- hsa-miR-4427
- hsa-miR-1910-3p
- hsa-miR-3664-3p
- hsa-miR-512-5p
- hsa-miR-4683
- hsa-miR-4786-5p
- hsa-miR-6764-5p
- hsa-miR-6791-3p
- hsa-miR-6502-3p
- hsa-miR-4680-3p
- hsa-miR-3129-3p
- hsa-miR-374a-3p
- hsa-miR-4649-3p
- hsa-miR-4726-3p
- hsa-miR-1827
- hsa-miR-485-5p
- hsa-miR-4695-5p
- hsa-miR-6511a-5p
- hsa-miR-665
- hsa-miR-5571-5p
- hsa-miR-433-5p
- hsa-miR-4478
- hsa-miR-361-5p
- hsa-miR-584-3p
- hsa-miR-6778-3p
- hsa-miR-6840-3p
- hsa-miR-4433a-3p
- hsa-miR-5001-3p
- hsa-miR-92a-3p
- hsa-miR-3191-5p
- hsa-miR-4277
- hsa-miR-510-5p
- hsa-miR-298
- hsa-miR-664a-5p
- hsa-miR-548e-5p
- hsa-miR-6836-3p
- hsa-miR-1915-3p
- hsa-miR-5094
- hsa-miR-4793-5p
- hsa-miR-513b-5p
- hsa-miR-6829-3p
- hsa-miR-3163
- hsa-miR-8073
